spermatogenic failure 12
Mus musculus, Alliance of Genome Resources disease annotations

A spermatogenic failure that is characterized by autosomal dominant inheritance of azoospermia or severe oligoasthenoteratozoospermia and in some cases a Sertolic cell-only phenotype that has material basis in heterozygous mutation in the NANOS1 gene on chromosome 10q26.

Identifier: DOID:0070171
Synonyms: NANOS1-RELATED DISORDER; SPGF12
Parent terms: is a autosomal dominant disease; is a spermatogenic failure
Evidence codes: IEA electronic annotation

Associated genes (1):
- Nanos1 (nanos C2HC-type zinc finger 1): implicated via orthology, IEA based on NANOS1 (Hsa)
